GO term: protein autoprocessing
Species: Rattus norvegicus
Database: Gene Ontology annotations
Description: Processing which a protein carries out itself. This involves actions such as the autolytic removal of residues to generate the mature form of the protein.
Identifier: GO:0016540
Parent terms: is a protein processing
Aspect: biological process
Evidence codes: IBA biological aspect of ancestor; IDA direct assay; IEA electronic annotation; IMP mutant phenotype; ISO sequence orthology; ISS sequence or structural similarity

Genes annotated directly (21):
- Shh (sonic hedgehog signaling molecule): involved in, IEA; ISS; ISO
- Ctsl (cathepsin L): acts upstream of or within, ISO | involved in, ISS; ISO
- Casp12 (caspase 12): involved in, IDA PMID:18332441
- Pcsk1 (proprotein convertase subtilisin/kexin type 1): involved in, IMP PMID:9556596
- Sprtn (SprT-like N-terminal domain): involved in, ISS; IEA; ISO
- Pidd1 (p53-induced death domain protein 1): involved in, IEA; ISO
- Myrfl (myelin regulatory factor-like): involved in, IEA; IBA
- Capn2 (calpain 2): involved in, IDA PMID:17182728
- Afg3l2 (AFG3 like matrix AAA peptidase subunit 2): involved in, IEA; ISO
- Casp1 (caspase 1): involved in, ISS; ISO
- Tmprss2 (transmembrane serine protease 2): involved in, IBA
- Capn1 (calpain 1): involved in, IDA PMID:17182728
- Ihh (Indian hedgehog signaling molecule): involved in, IEA
- Pisd (phosphatidylserine decarboxylase): involved in, IEA
- Pcsk9 (proprotein convertase subtilisin/kexin type 9): involved in, IDA PMID:14622975; IEA; ISO
- Dhh (desert hedgehog signaling molecule): involved in, IEA
- Oma1 (OMA1 zinc metallopeptidase): involved in, ISS; IEA; ISO
- Casp6 (caspase 6): involved in, ISS; ISO
- Parp1 (poly (ADP-ribose) polymerase 1): involved in, IDA PMID:16093393
- Myrf (myelin regulatory factor): involved in, IEA; IBA; ISO
- Ctse (cathepsin E): involved in, IMP PMID:16367762

Genes annotated directly: involved in, ISO (6):
Casp4, F12, Fam111a, Fxn, Hjv, Pcsk2
